Organism: Rattus norvegicus
Source: Reactome, Enrichment Map gene sets
Note: members projected from human orthologs

Genes (95):
- Abcc9 (ATP binding cassette subfamily C member 9)
- Ahcyl1 (adenosylhomocysteinase-like 1)
- Akap9 (A-kinase anchoring protein 9)
- Asph (aspartate-beta-hydroxylase)
- Atp1a1 (ATPase Na+/K+ transporting subunit alpha 1)
- Atp1a2 (ATPase Na+/K+ transporting subunit alpha 2)
- Atp1a3 (ATPase Na+/K+ transporting subunit alpha 3)
- Atp1a4 (ATPase Na+/K+ transporting subunit alpha 4)
- Atp1b1 (ATPase Na+/K+ transporting subunit beta 1)
- Atp1b2 (ATPase Na+/K+ transporting subunit beta 2)
- Atp1b3 (ATPase Na+/K+ transporting subunit beta 3)
- Atp2a1 (ATPase sarcoplasmic/endoplasmic reticulum Ca2+ transporting 1)
- Atp2a2 (ATPase sarcoplasmic/endoplasmic reticulum Ca2+ transporting 2)
- Atp2a3 (ATPase sarcoplasmic/endoplasmic reticulum Ca2+ transporting 3)
- Atp2b1 (ATPase plasma membrane Ca2+ transporting 1)
- Atp2b2 (ATPase plasma membrane Ca2+ transporting 2)
- Atp2b3 (ATPase plasma membrane Ca2+ transporting 3)
- Atp2b4 (ATPase plasma membrane Ca2+ transporting 4)
- Cacna1c (calcium voltage-gated channel subunit alpha1 C)
- Cacna2d2 (calcium voltage-gated channel auxiliary subunit alpha2delta 2)
- Cacnb1 (calcium voltage-gated channel auxiliary subunit beta 1)
- Cacnb2 (calcium voltage-gated channel auxiliary subunit beta 2)
- Cacng4 (calcium voltage-gated channel auxiliary subunit gamma 4)
- Cacng6 (calcium voltage-gated channel auxiliary subunit gamma 6)
- Cacng7 (calcium voltage-gated channel auxiliary subunit gamma 7)
- Cacng8 (calcium voltage-gated channel auxiliary subunit gamma 8)
- Calm3 (calmodulin 3)
- Camk2a (calcium/calmodulin-dependent protein kinase II alpha)
- Camk2b (calcium/calmodulin-dependent protein kinase II beta)
- Camk2d (calcium/calmodulin-dependent protein kinase II delta)
- Camk2g (calcium/calmodulin-dependent protein kinase II gamma)
- Ces1d (carboxylesterase 1D)
- Clic2 (CLIC family member 2)
- Corin (corin, serine peptidase)
- Dmpk (DM1 protein kinase)
- Fkbp1b (FKBP prolyl isomerase 1B)
- Fxyd1 (FXYD domain-containing ion transport regulator 1)
- Fxyd2 (FXYD domain-containing ion transport regulator 2)
- Fxyd3 (FXYD domain-containing ion transport regulator 3)
- Fxyd4 (FXYD domain-containing ion transport regulator 4)
- Fxyd6 (FXYD domain-containing ion transport regulator 6)
- Fxyd7 (FXYD domain-containing ion transport regulator 7)
- Itpr1 (inositol 1,4,5-trisphosphate receptor, type 1)
- Itpr2 (inositol 1,4,5-trisphosphate receptor, type 2)
- Itpr3 (inositol 1,4,5-trisphosphate receptor, type 3)
- Kcna5 (potassium voltage-gated channel subfamily A member 5)
- Kcnd1 (potassium voltage-gated channel subfamily D member 1)
- Kcnd2 (potassium voltage-gated channel subfamily D member 2)
- Kcnd3 (potassium voltage-gated channel subfamily D member 3)
- Kcne2 (potassium voltage-gated channel subfamily E regulatory subunit 2)
- Kcne3 (potassium voltage-gated channel subfamily E regulatory subunit 3)
- Kcne4 (potassium voltage-gated channel subfamily E regulatory subunit 4)
- Kcne5 (potassium voltage-gated channel subfamily E regulatory subunit 5)
- Kcnh2 (potassium voltage-gated channel subfamily H member 2)
- Kcnip1 (potassium voltage-gated channel interacting protein 1)
- Kcnip2 (potassium voltage-gated channel interacting protein 2)
- Kcnip3 (potassium voltage-gated channel interacting protein 3)
- Kcnip4 (potassium voltage-gated channel interacting protein 4)
- Kcnj11 (potassium inwardly-rectifying channel, subfamily J, member 11)
- Kcnj12 (potassium inwardly-rectifying channel, subfamily J, member 12)
- Kcnj14 (potassium inwardly-rectifying channel, subfamily J, member 14)
- Kcnj2 (potassium inwardly-rectifying channel, subfamily J, member 2)
- Kcnj4 (potassium inwardly-rectifying channel, subfamily J, member 4)
- Kcnk1 (potassium two pore domain channel subfamily K member 1)
- Kcnk10 (potassium two pore domain channel subfamily K member 10)
- Kcnk12 (potassium two pore domain channel subfamily K member 12)
- Kcnk13 (potassium two pore domain channel subfamily K member 13)
- Kcnk15 (potassium two pore domain channel subfamily K member 15)
- Kcnk16 (potassium two pore domain channel subfamily K member 16)
- Kcnk18 (potassium two pore domain channel subfamily K member 18)
- Kcnk2 (potassium two pore domain channel subfamily K member 2)
- Kcnk4 (potassium two pore domain channel subfamily K member 4)
- Kcnk5 (potassium two pore domain channel subfamily K member 5)
- Kcnk6 (potassium two pore domain channel subfamily K member 6)
- Kcnk7 (potassium two pore domain channel subfamily K member 7)
- Kcnk9 (potassium two pore domain channel subfamily K member 9)
- Kcnq1 (potassium voltage-gated channel subfamily Q member 1)
- Mme (membrane metallo-endopeptidase)
- Nos1 (nitric oxide synthase 1)
- Nppa (natriuretic peptide A)
- Nppc (natriuretic peptide C)
- Npr1 (natriuretic peptide receptor 1)
- Npr2 (natriuretic peptide receptor 2)
- Pln (phospholamban)
- Prkaca (protein kinase cAMP-activated catalytic subunit alpha)
- Ryr1 (ryanodine receptor 1)
- Ryr2 (ryanodine receptor 2)
- Slc8a1 (solute carrier family 8 member A1)
- Slc8a2 (solute carrier family 8 member A2)
- Slc8a3 (solute carrier family 8 member A3)
- Sri (sorcin)
- Stim1 (stromal interaction molecule 1)
- Tnni3 (troponin I3, cardiac type)
- Trdn (triadin)
- Trpc1 (transient receptor potential cation channel, subfamily C, member 1)

Pathway: Cardiac conduction
Identifier: R-RNO-5576891.1
